Organism: Homo sapiens
Source: CellMarker 2.0
Tissue: Eye
Condition: normal

Marker genes (10):
- CD34 (CD34 molecule): experiment (PMID 23529306)
- CD44 (CD44 molecule (IN blood group)): experiment (PMID 23529306)
- deltaNp63: experiment (PMID 24174130)
- NANOG (Nanog homeobox): experiment (PMID 23529306)
- NOTCH1 (notch receptor 1): experiment (PMID 17392684)
- POU5F1 (POU class 5 homeobox 1): experiment (PMID 23529306)
- PROM1 (prominin 1): reported as CD133; experiment (PMID 23529306)
- SOX2 (SRY-box transcription factor 2): experiment (PMID 23529306, 24174130)
- SSEA-4: experiment (PMID 23529306)
- THY1 (Thy-1 cell surface antigen): reported as CD90; experiment (PMID 23529306)

Cell type: Stem cell, Eye
Cell Ontology: CL:0000034
Papers: Identification of Notch-1 expression in the limbal basal epithelium. Molecular vision 2007 (PMID 17392684) | In vitro expansion and characterization of corneal stem cells isolated from an eye with malignant melanoma. Romanian journal of morphology and embryology = Revue roumaine de morphologie et embryologie 2013 (PMID 23529306) | Characterisation of human limbal side population cells isolated using an optimised protocol from an immortalised epithelial cell line and primary limbal cultures. Stem cell reviews and reports 2013 (PMID 24174130)
